Structure: P5.paa
Species: Caenorhabditis elegans
Database: Alliance of Genome Resources curated wild-type expression
Description: post-embryonic cell of pedigree P5.paa
Identifier: WBbt:0007253
Parent terms: is a post-embryonic cell

Genes expressed here (28):
- cwn-2 (Protein Wnt-2): (Nematoda Life Stage, in situ reporter) PMID:16930586
- cdf-1 (Cation diffusion facilitator family protein 1;Zinc transporter 1): (Nematoda Life Stage, in situ reporter) PMID:12015965
- eps-8 (SAM domain-containing protein;SH3 domain-containing protein): (Nematoda Life Stage, in situ reporter) PMID:16688213; (Nematoda Life Stage, immunohistochemistry) PMID:16688213
- daf-12 (Nuclear hormone receptor HR3;Nuclear hormone receptor family member daf-12): (Nematoda Life Stage, in situ reporter) PMID:10859169
- egl-17 (uncharacterized protein): (Nematoda Life Stage, in situ reporter) PMID:9463355
- dep-1 (Receptor-type tyrosine-protein phosphatase dep-1): (Nematoda Life Stage, in situ reporter) PMID:15901674
- mir-84 (ncRNA): (Nematoda Life Stage, in situ reporter) PMID:15766527
- lin-25 (Protein lin-25): (Nematoda Life Stage, immunohistochemistry) PMID:9806929
- smp-1 (Sema domain-containing protein;Semaphorin-1A): (Nematoda Life Stage, in situ reporter) PMID:15936335
- ddb-1 (DNA damage-binding protein 1): (Nematoda Life Stage, in situ reporter) PMID:17145765
- lin-17 (Frizzled-4): (Nematoda Life Stage, in situ reporter) PMID:8804313
- vang-1 (Vang-like protein): (Nematoda Life Stage, in situ reporter) PMID:18724937
- mom-2 (Protein mom-2): (Nematoda Life Stage, in situ reporter) PMID:16930586
- let-765 (Protein strawberry notch homolog): (Nematoda Life Stage, in situ reporter) PMID:20230814
- ect-2 (Protein ECT2): (Nematoda Life Stage, in situ reporter) PMID:16170304
- dre-1 (F-box domain-containing protein;F-box protein dre-1): (Nematoda Life Stage, in situ reporter) PMID:17336909
- lin-36 (Protein lin-36): (Nematoda Life Stage, in situ reporter) PMID:10393123
- lst-5 (C2H2-type domain-containing protein): (Nematoda Life Stage, in situ reporter) PMID:28041904
- cki-2 (Cyclin-dependent kinase inhibitor domain-containing protein): (Nematoda Life Stage, in situ reporter) PMID:19597327
- plx-1 (Sema domain-containing protein): (Nematoda Life Stage, in situ reporter) PMID:11959816; (Nematoda Life Stage, in situ reporter) PMID:15936335
- sel-2 (Putative neurobeachin homolog): (Nematoda Life Stage, in situ reporter) PMID:17215302
- sur-2 (Mediator of RNA polymerase II transcription subunit 23): (Nematoda Life Stage, in situ reporter) PMID:7557379
- dab-1 (PID domain-containing protein): (Nematoda Life Stage, in situ reporter) PMID:14630941
- ceh-20 (Homeobox protein ceh-20): (Nematoda Life Stage, in situ reporter) PMID:17084835
- eor-1 (C2H2-type domain-containing protein;Zinc finger protein): (Nematoda Life Stage, in situ reporter) PMID:12130541
- alx-1 (Apoptosis-linked gene 2-interacting protein X 1): (Nematoda Life Stage, in situ reporter) PMID:16236769
- egl-18 (Putative transcription factor egl-18): (Nematoda Life Stage, in situ reporter) PMID:14975731; (Nematoda Life Stage, in situ reporter) PMID:12399309
- eor-2 (EOR-2): (Nematoda Life Stage, in situ reporter) PMID:12130541
